apobec3f
Homo sapiens, Harmonizome dataset GeneRIF Biological Term Annotations

apolipoprotein B mRNA editing enzyme, catalytic polypeptide-like 3F. This gene is a member of the cytidine deaminase gene family. It is one of seven related genes or pseudogenes found in a cluster, thought to result from gene duplication, on chromosome 22. Members of the cluster encode proteins that are structurally and functionally related to the C to U RNA-editing cytidine deaminase APOBEC1. It is thought that the proteins may be RNA editing enzymes and have roles in growth or cell cycle control. Alternatively spliced transcript variants encoding different isoforms have been identified. [provided by RefSeq, Jul 2008] (NCBI Entrez Gene Database, 200316)

Set type: biological term
Association: gene-biological term associations from literature-supported statements describing functions of genes
Measurement: association by literature curation

Genes (9):
AICDA, APOBEC3B, APOBEC3C, APOBEC3D, APOBEC3F, APOBEC3G, APOBEC3H, CUL5, RN7SL1
